Phenotype: small ureteric bud
Species: Mus musculus
Database: Mouse Genome Informatics, Mammalian Phenotype annotations of single-gene genotypes
Description: reduced size of the epithelial swelling on the Wolffian duct that elongates to invade the adjacent metanephric mesenchyme
Identifier: MP:0010979
Synonyms: decreased ureteric bud size; reduced ureteric bud size; small UB
Parent terms: is a abnormal ureteric bud morphology

Genes whose perturbation gives this phenotype (2):
- Bag6 (BCL2-associated athanogene 6): Bag6<tm1Pmc>/Bag6<tm1Pmc> PMID:16287848
- Bcl2 (B cell leukemia/lymphoma 2): Bcl2<tm1Dlo>/Bcl2<tm1Dlo> PMID:8623928
